microRNA set: Nr1i3
Species: Mus musculus
Database: miEAA, TransmiR Transcription factors precursor

microRNAs (1):
- mmu-mir-122
